Gene set: vesicle-mediated transport (GO:0016192)
Species: Saccharomyces cerevisiae
Database: YeastEnrichr library GO Biological Process 2018
Set type: genes annotated to a Gene Ontology biological process

Genes (66):
GYP5, GYP1, VPS17, SLA1, TVP15, VPS27, VTI1, APM2, GMH1, TDA3, HES1, SFT2, LSB5, VPS29, YPT32, RCR2, ROY1, YSC84, FTH1, LAA1, SNC2, STP22, EFM4, SNC1, GTS1,
TVP18, SEC7, VPS24, LAS17, GYP7, YPT31, VPS21, SNX41, FAB1, APM1, VPS16, SUR7, VPS15, VPS20, CMD1, SEC18, COS10, YHR022C, COF1, LTE1, TVP23, PKH1, RCR1, SFT1, SEC4,
SNF7, ANY1, VPS13, SEC9, GYP8, SWH1, COS12, SIW14, SED5, MSB3, SLA2, YNL194C, ATG18, ACT1, SSO1, SSO2
